lapillus
Danio rerio, Alliance of Genome Resources curated wild-type expression

Otolith part of utricle.

Identifier: ZFA:0000530
Synonyms: utricular otolith; utriculith
Parent terms: is a otolith; part of utricle
Aspect: zebrafish anatomy

Genes expressed here (7):
- sparc (secreted protein, acidic, cysteine-rich (osteonectin)): (Pharyngula:Prim-5, immunohistochemistry) PMID:18784957
- serpini1 (serpin peptidase inhibitor, clade I (neuroserpin), member 1): (Adult, mass spec) PMID:30840836
- gpc1a (glypican 1a): (Adult, mass spec) PMID:30840836
- serpina1 (serpin peptidase inhibitor, clade A (alpha-1 antiproteinase, antitrypsin), member 1): (Adult, mass spec) PMID:30840836
- cnmd (chondromodulin): (Adult, mass spec) PMID:30840836
- phex (phosphate regulating endopeptidase homolog, X-linked): (Adult, mass spec) PMID:30840836
- col2a1a (collagen, type II, alpha 1a): (Adult, mass spec) PMID:30840836
